Organism: Mus musculus
Source: TransmiR v3, ChIP-seq

Level 1: binding at a predicted promoter (88):
mmu-let-7b, mmu-let-7c-2, mmu-mir-101c, mmu-mir-10a, mmu-mir-10b, mmu-mir-1192, mmu-mir-12180, mmu-mir-12185, mmu-mir-12186, mmu-mir-12192, mmu-mir-12193, mmu-mir-12197, mmu-mir-12199, mmu-mir-12201, mmu-mir-126a, mmu-mir-132, mmu-mir-138-2, mmu-mir-142b, mmu-mir-146b, mmu-mir-152, mmu-mir-15a, mmu-mir-16-1, mmu-mir-17, mmu-mir-1893, mmu-mir-18a,
mmu-mir-1927, mmu-mir-1932, mmu-mir-1933, mmu-mir-1956, mmu-mir-1970c, mmu-mir-19a, mmu-mir-19b-1, mmu-mir-20a, mmu-mir-212, mmu-mir-219a-1, mmu-mir-2861, mmu-mir-29b-2, mmu-mir-29c, mmu-mir-3057, mmu-mir-3062, mmu-mir-3064, mmu-mir-3083b, mmu-mir-3089, mmu-mir-3094, mmu-mir-30c-1, mmu-mir-30e, mmu-mir-339, mmu-mir-3473d, mmu-mir-3960, mmu-mir-484,
mmu-mir-497b, mmu-mir-5104b, mmu-mir-5129, mmu-mir-5136, mmu-mir-5620, mmu-mir-5627, mmu-mir-615, mmu-mir-6241, mmu-mir-6347, mmu-mir-6390, mmu-mir-6516, mmu-mir-6769b, mmu-mir-680-3, mmu-mir-687, mmu-mir-688, mmu-mir-6911, mmu-mir-6914, mmu-mir-6915, mmu-mir-6930, mmu-mir-6933, mmu-mir-6999, mmu-mir-7002, mmu-mir-7019, mmu-mir-702, mmu-mir-7023,
mmu-mir-7048, mmu-mir-7053, mmu-mir-7060, mmu-mir-7085, mmu-mir-713, mmu-mir-7237, mmu-mir-7685, mmu-mir-7a-2, mmu-mir-8100, mmu-mir-8107, mmu-mir-8116, mmu-mir-92a-1, mmu-mir-9718

Level 2: binding at a promoter supported by high-throughput data (226):
mmu-let-7a-1, mmu-let-7d, mmu-let-7f-1, mmu-mir-101b, mmu-mir-103-1, mmu-mir-103-2, mmu-mir-106b, mmu-mir-1191a, mmu-mir-128-1, mmu-mir-1291, mmu-mir-1306, mmu-mir-130b, mmu-mir-142a, mmu-mir-148a, mmu-mir-148b, mmu-mir-15b, mmu-mir-16-2, mmu-mir-181a-1, mmu-mir-181b-1, mmu-mir-182, mmu-mir-183, mmu-mir-1843b, mmu-mir-185, mmu-mir-1892, mmu-mir-1894,
mmu-mir-191, mmu-mir-1929, mmu-mir-1930, mmu-mir-1938, mmu-mir-1947, mmu-mir-1950, mmu-mir-1951, mmu-mir-1957a, mmu-mir-1958, mmu-mir-1963, mmu-mir-1982, mmu-mir-1b, mmu-mir-200a, mmu-mir-200b, mmu-mir-210, mmu-mir-219b, mmu-mir-22, mmu-mir-221, mmu-mir-222, mmu-mir-25, mmu-mir-26a-2, mmu-mir-29a, mmu-mir-29b-1, mmu-mir-301a, mmu-mir-301b,
mmu-mir-3069, mmu-mir-3077, mmu-mir-3082, mmu-mir-3084-1, mmu-mir-3084-2, mmu-mir-3091, mmu-mir-3097, mmu-mir-3098, mmu-mir-3101, mmu-mir-3104, mmu-mir-320, mmu-mir-33, mmu-mir-331, mmu-mir-343, mmu-mir-344f, mmu-mir-345, mmu-mir-3474, mmu-mir-3535, mmu-mir-3569, mmu-mir-3572, mmu-mir-3618, mmu-mir-3971, mmu-mir-425, mmu-mir-429, mmu-mir-491,
mmu-mir-5100, mmu-mir-5106, mmu-mir-5107, mmu-mir-5113, mmu-mir-5114, mmu-mir-5116, mmu-mir-5121, mmu-mir-5123, mmu-mir-5125, mmu-mir-5128, mmu-mir-5130, mmu-mir-5131, mmu-mir-5133, mmu-mir-5134, mmu-mir-546, mmu-mir-5616, mmu-mir-5618, mmu-mir-5619, mmu-mir-5621, mmu-mir-5622, mmu-mir-6345, mmu-mir-6352, mmu-mir-6371, mmu-mir-6374, mmu-mir-6387,
mmu-mir-6392, mmu-mir-6402, mmu-mir-6403, mmu-mir-6407, mmu-mir-6418, mmu-mir-6541, mmu-mir-677, mmu-mir-686, mmu-mir-6899, mmu-mir-6902, mmu-mir-6904, mmu-mir-6908, mmu-mir-6910, mmu-mir-6912, mmu-mir-6913, mmu-mir-6916, mmu-mir-692-1, mmu-mir-6921, mmu-mir-6922, mmu-mir-6928, mmu-mir-6929, mmu-mir-6931, mmu-mir-6935, mmu-mir-6941, mmu-mir-6943,
mmu-mir-6945, mmu-mir-6946, mmu-mir-6947, mmu-mir-6948, mmu-mir-6951, mmu-mir-6954, mmu-mir-6956, mmu-mir-6958, mmu-mir-6959, mmu-mir-6960, mmu-mir-6965, mmu-mir-6967-1, mmu-mir-6967-2, mmu-mir-6968, mmu-mir-6970, mmu-mir-6971, mmu-mir-6975, mmu-mir-6976, mmu-mir-6977, mmu-mir-6979, mmu-mir-6986, mmu-mir-6987, mmu-mir-6988, mmu-mir-6990, mmu-mir-6992,
mmu-mir-6993, mmu-mir-6994, mmu-mir-6997, mmu-mir-6998, mmu-mir-7003, mmu-mir-7009, mmu-mir-7015, mmu-mir-7017, mmu-mir-7020, mmu-mir-7021, mmu-mir-7024, mmu-mir-7026, mmu-mir-7031, mmu-mir-7034, mmu-mir-7035, mmu-mir-7036b, mmu-mir-704, mmu-mir-7042, mmu-mir-7049, mmu-mir-7051, mmu-mir-7052, mmu-mir-7054, mmu-mir-7062, mmu-mir-7064, mmu-mir-7065,
mmu-mir-7067, mmu-mir-707, mmu-mir-7073, mmu-mir-7077, mmu-mir-7078, mmu-mir-7079, mmu-mir-7081, mmu-mir-7082, mmu-mir-7083, mmu-mir-7084, mmu-mir-7089, mmu-mir-709, mmu-mir-7092, mmu-mir-7115, mmu-mir-7116, mmu-mir-7119, mmu-mir-719, mmu-mir-7238, mmu-mir-744, mmu-mir-760, mmu-mir-761, mmu-mir-7647, mmu-mir-7648, mmu-mir-7650, mmu-mir-7651,
mmu-mir-7652, mmu-mir-7655, mmu-mir-7662, mmu-mir-7665, mmu-mir-7667, mmu-mir-7669, mmu-mir-7670, mmu-mir-7674, mmu-mir-7675, mmu-mir-7682, mmu-mir-7a-1, mmu-mir-8093, mmu-mir-8094, mmu-mir-8097, mmu-mir-8098, mmu-mir-8101, mmu-mir-8102, mmu-mir-8106, mmu-mir-8112, mmu-mir-8114, mmu-mir-8118, mmu-mir-872, mmu-mir-877, mmu-mir-93, mmu-mir-96,
mmu-mir-9769

Transcription factor: Nfyb (nuclear transcription factor-Y beta)
